microRNA set: phenylacetaldehyde dehydrogenase activity (GO:0008957)
Species: Homo sapiens
Database: miEAA, GO Annotations indirect mature

microRNAs (11):
- hsa-miR-1245a
- hsa-miR-640
- hsa-miR-1-3p
- hsa-miR-6790-3p
- hsa-miR-615-3p
- hsa-miR-6821-3p
- hsa-miR-335-5p
- hsa-miR-4638-5p
- hsa-miR-16-5p
- hsa-miR-4765
- hsa-miR-8079
